# MP_BLINDNESS

Organism: Mus musculus
Source: MSigDB 2026.2.Mm, Mammalian Phenotype Ontology

loss of the sense of sight

Members (31):
Iqcb1 Slc17a7 Slc4a7 Cln8 Pax6 Pde6b Abhd11 F3 Ppt1 Cnga1 Clcn3 Stra6 Sdccag8 Grm6 Scd1 Slc24a1 Cdkn2a Ppp1r13l Ndufs4 Cacna1f Eda Mertk Ctnnb1 Ctsd Slc4a3
Dnajc5 Nr2e1 Pla2g6 Cisd2 Crx Hsp90aa1

Exact source: MP:0002001
